GO term: membrane fission
Species: Macaca mulatta
Database: Gene Ontology annotations
Description: A process that is carried out at the cellular level which results in the separation of a single continuous membrane into two membranes.
Identifier: GO:0090148
Synonyms: membrane scission
Parent terms: is a membrane organization
Child terms with annotated genes: mitochondrial membrane fission (2); vesicle scission (2)
Aspect: biological process
Evidence codes: IBA biological aspect of ancestor; IEA electronic annotation

Genes annotated directly (1):
- TMCC1 (transmembrane and coiled-coil domain family 1): involved in, IBA; IEA

Genes annotated directly: involved in, IEA (5):
CHMP2A CHMP4B CORO1C SH3GLB1 SPAST

Further genes annotated to more specific terms (4):
DNM1, DNM1L, DNM2, SLC25A46
